Transcription factor: NEUROD2 (neuronal differentiation 2)
Species: Homo sapiens
Database: ChEA3 tissue library, all tissues
Content: genes co-expressed with the factor in samples of this tissue

Co-expressed genes (300):
RP11-38O23.4, RPS6KA6, RPSAP48, NPM1P40, KCNJ3, RAB12, MAFF, LRRC69, SHOX, BTBD7P1, GMFB, KCNJ2, PRRG3, ATAD3C, NDUFV3, HEPACAM, CNNM2, CACNA1D, RP4-569D19.5, PSG2, RP11-113I24.1, LRAT, ZNF302, ZNF688, GON4L,
AC006509.7, MARVELD2, BMPR1B, HNRNPA1P54, FGF23, PLEKHA3, STAG2, SLITRK4, SLITRK5, RP11-44M6.3, LCMT2, SINHCAFP3, CHST5, GDPGP1, ZNG1C, TNFSF13B, ZNF414, FAM184B, SLC60A2P1, BTN3A2, ZNF26, KLLN, RAD54L2, IRF2BPL, TPH1,
NEDD4L, PPARA, S1PR2, SPATA4, USP8, OXA1L, PCDH9, DNASE1, LIPH, GPR85, RP11-325O24.5, LMOD3, NOG, KCNJ15, RP11-93O17.2, ZC3H8, FOXP1, Z97634.3, ZNF397, PCDHB1, SPG7, DPP6, RP11-154D6.2, LIN52, MIX23,
RP13-93L13.2, RP11-354K4.1, PDGFA, RNF168, AC073055.2, RP11-628J14.1, RBFOX3, SEZ6, DNMT3A, NABP1, NTNG1, FAM124A, APOOL, GBP1P1, RP11-24B13.2, RP11-179A10.2, LRTM1, HS3ST1, GPM6A, SLC25A48, NEUROD1, MTHFD2P1, RPLP0P2, EMX2, PRRT2,
MTND4P35, CACNA1A, SPATA17, PDZD7, LPIN3, AC000367.1, GABBR2, CTD-2521M24.4, HNRNPA1P40, RRN3P3, MLLT3, NEGR1, YIPF4, PLD5, GFOD1, CPEB1, HTATSF1P1, NEK8, PAQR7, SAG, RP11-484L7.1, RP3-499B10.3, APOBEC3D, CD47, PGBD4,
AHDC1, ARHGEF26, RNF122, TTC7B, HMGN1P14, VRK3, ZNF121, ANKS1B, EYA1, ARID3A, FBXL18, OSBPL6, ZNF557, RSKR, BPNT1, CAMK2B, CNR2, LYPD4, MIXL1, GJD2, SCAND2P, NEDD9, MARCKSL1P2, SLC25A45, CEP43,
CELF5, PDE11A, RPS19P3, RP5-928E24.4, DCUN1D3, SIX3, AP1M1, MORC2, SENP2, RP11-358L22.2, CCNI2, PTGIR, CADM1, CMB9-22P13.1, PARD6B, CEBPZOS, CNOT6L, SLC2A4, MOGAT3, TSLIG1, RBM22P2, RP11-229P13.2, SCN2B, RNF152, USP27X,
LPAR4, PLAG1, FGF8, SNX22, SCLY, MYO15A, GPLD1, WIPF3, RILPL1, THRB, ZBTB20, DPPA4, PGM5P2, MMAB, SULT1A1, KIAA1210, MAST4, MYO10, SLITRK2, RP11-324H7.1, PAQR8, CELF4, NMD3, KSR2, DMWD,
MMACHC, SRGAP1, METTL2A, ZNG1E, SLC24A2, ALG14, PPIAL4G, LRRC37A, RP1-34L19.1, CYP3A5, ZNHIT1, RASGEF1B, AC156455.2, CEP41, WIPF2, B3GAT2, VAMP2, CNKSR2, GPALPP1, TFAP4, MAVS, RNF150, CAMK2N1, SCIN, RP11-43P5.1,
NIFKP4, USHBP1, ZBTB8B, MTCO1P22, ELAVL3, SCRG1, COA8, ZNF527, AC073065.3, STPG1, CA5A, MTCO2P22, FLVCR1, ZNF347, TTC28, U2AF1L4, RP11-473P24.2, MEMO1, RIC3, FADS3, RP5-994D16.11, NOVA2, SRCIN1, ZBTB8A, MS4A2,
ZPR1, VDAC1P8, PPM1K, RP3-423B22.5, CACNG2, VPS53, SP100, DISP2, RP11-290O12.1, SUZ12P1, NAALADL2, RBFOX1, CDKL5, GRIN2A, PIAS2, ZNF665, SLC9A4, GTF2IP13, RHOXF2B, AL354828.2, CXCL14, GPR35, RAD52, EI24, CLDN11,
RPS3AP47, MYO3B, NPFFR1, GANC, RP11-111M22.2, UBTFL9, ZNF891, KAT7, RPGRIP1, EEF1A1P31, SDC3, CRB1, EIF5AL1, TMEM266, XPNPEP3, ZNF66, RHD, PAN3, PTGR3, GNAO1, SCN3B, XKR4, PGBD5, AMFR, SCYL3
